LINC02382
Homo sapiens, Enrichr library lncHUB lncRNA Co-Expression

Set type: genes whose expression correlates most with the named gene across public RNA-seq samples
Resource: https://amp.pharm.mssm.edu/lnchub/

Genes (100):
- ABCC1 (ATP binding cassette subfamily C member 1 (ABCC1 blood group))
- ABCC5 (ATP binding cassette subfamily C member 5)
- ABCF3 (ATP binding cassette subfamily F member 3)
- ACSM4 (acyl-CoA synthetase medium chain family member 4)
- ACTL6A (actin like 6A)
- ACTRT3 (actin related protein T3)
- ADAM23 (ADAM metallopeptidase domain 23)
- ADH7 (alcohol dehydrogenase 7 (class IV), mu or sigma polypeptide)
- AKR1C1 (aldo-keto reductase family 1 member C1)
- AKR1C2 (aldo-keto reductase family 1 member C2)
- ALG3 (ALG3 alpha-1,3- mannosyltransferase)
- ANAPC7 (anaphase promoting complex subunit 7)
- ARTN (artemin)
- B3GNT5 (UDP-GlcNAc:betaGal beta-1,3-N-acetylglucosaminyltransferase 5)
- BEND2 (BEN domain containing 2)
- BLMH (bleomycin hydrolase)
- C19orf47 (chromosome 19 open reading frame 47)
- C6orf58 (chromosome 6 open reading frame 58)
- CBX2 (chromobox 2)
- CCNB1IP1 (cyclin B1 interacting protein 1)
- CD9 (CD9 molecule)
- CHEK2 (checkpoint kinase 2)
- CIROZ (ciliated left-right organizer protein containing ZP-N domains)
- COA6 (cytochrome c oxidase assembly factor 6)
- CYB5R2 (cytochrome b5 reductase 2)
- DCUN1D1 (defective in cullin neddylation 1 domain containing 1)
- DDIAS (DNA damage induced apoptosis suppressor)
- DDX49 (DEAD-box helicase 49)
- DIPK2A (divergent protein kinase domain 2A)
- DNAJB11 (DnaJ heat shock protein family (Hsp40) member B11)
- DVL3 (dishevelled segment polarity protein 3)
- ECE2 (endothelin converting enzyme 2)
- EDDM13 (epididymal protein 13)
- EIF2B5 (eukaryotic translation initiation factor 2B subunit epsilon)
- ENTPD3 (ectonucleoside triphosphate diphosphohydrolase 3)
- FAM237A (family with sequence similarity 237 member A)
- FEV (FEV transcription factor, ETS family member)
- FIGLA (folliculogenesis specific bHLH transcription factor)
- FXR1 (FMR1 autosomal homolog 1)
- GBX1 (gastrulation brain homeobox 1)
- GCLC (glutamate-cysteine ligase catalytic subunit)
- GINS4 (GINS complex subunit 4)
- GPR142 (G protein-coupled receptor 142)
- GPR63 (G protein-coupled receptor 63)
- HAP1 (huntingtin associated protein 1)
- LHX5 (LIM homeobox 5)
- LSG1 (large 60S subunit nuclear export GTPase 1)
- MAGEA11 (MAGE family member A11)
- MAGEA9B (MAGE family member A9B)
- MAGEF1 (MAGE family member F1)
- MAP2K6 (mitogen-activated protein kinase kinase 6)
- MCF2L2 (MCF.2 cell line derived transforming sequence-like 2)
- ME1 (malic enzyme 1)
- MRPL47 (mitochondrial ribosomal protein L47)
- MYBPC3 (myosin binding protein C3)
- MYNN (myoneurin)
- NCBP2AS2 (NCBP2 antisense 2 (head to head))
- NDUFB5 (NADH:ubiquinone oxidoreductase subunit B5)
- NFATC1 (nuclear factor of activated T cells 1)
- NKX6-3 (NK6 homeobox 3)
- NR2C2AP (nuclear receptor 2C2 associated protein)
- OR4E1 (olfactory receptor family 4 subfamily E member 1)
- OR4E2 (olfactory receptor family 4 subfamily E member 2)
- OR7A10 (olfactory receptor family 7 subfamily A member 10)
- OR8D1 (olfactory receptor family 8 subfamily D member 1)
- PARL (presenilin associated rhomboid like)
- PDCD10 (programmed cell death 10)
- PHF5A (PHD finger protein 5A)
- POLR2D (RNA polymerase II subunit D)
- POLR2H (RNA polymerase II, I and III subunit H)
- PRMT1 (protein arginine methyltransferase 1)
- PRPF4 (pre-mRNA splicing tri-snRNP complex factor PRPF4)
- PSMB5 (proteasome 20S subunit beta 5)
- PSMC1 (proteasome 26S subunit, ATPase 1)
- PSMC4 (proteasome 26S subunit, ATPase 4)
- PSMD2 (proteasome 26S subunit ubiquitin receptor, non-ATPase 2)
- PTDSS1 (phosphatidylserine synthase 1)
- RASSF9 (Ras association domain family member 9)
- RFC4 (replication factor C subunit 4)
- RFXANK (regulatory factor X associated ankyrin containing protein)
- RNF168 (ring finger protein 168)
- RNF7 (ring finger protein 7)
- RTL8B (retrotransposon Gag like 8B)
- SF3B5 (splicing factor 3b subunit 5)
- SLC35G1 (solute carrier family 35 member G1)
- SOX17 (SRY-box transcription factor 17)
- SPAST (spastin)
- SPINDOC (spindlin interactor and repressor of chromatin binding)
- SRSF9 (serine and arginine rich splicing factor 9)
- TBCCD1 (TBCC domain containing 1)
- THOC3 (THO complex subunit 3)
- TIMM8B (translocase of inner mitochondrial membrane 8 homolog B)
- TMPRSS13 (transmembrane serine protease 13)
- TRPM5 (transient receptor potential cation channel subfamily M member 5)
- TTC5 (tetratricopeptide repeat domain 5)
- USP39 (ubiquitin specific peptidase 39)
- VRK1 (VRK serine/threonine kinase 1)
- XXYLT1 (xyloside xylosyltransferase 1)
- YEATS2 (YEATS domain containing 2)
- ZNF639 (zinc finger protein 639)
